Organism: Homo sapiens
Source: miEAA, NPInter mature

microRNAs (49):
hsa-miR-125b-5p, hsa-miR-1323, hsa-miR-1324, hsa-miR-138-2-3p, hsa-miR-143-3p, hsa-miR-197-3p, hsa-miR-205-3p, hsa-miR-219a-1-3p, hsa-miR-219a-2-3p, hsa-miR-222-3p, hsa-miR-302a-3p, hsa-miR-302b-3p, hsa-miR-302c-3p, hsa-miR-302d-3p, hsa-miR-3065-3p, hsa-miR-30a-3p, hsa-miR-30d-3p, hsa-miR-30e-3p, hsa-miR-3118, hsa-miR-3145-3p, hsa-miR-3160-3p, hsa-miR-3185, hsa-miR-34b-3p, hsa-miR-372-3p, hsa-miR-373-3p,
hsa-miR-4265, hsa-miR-4289, hsa-miR-4296, hsa-miR-4300, hsa-miR-4303, hsa-miR-4322, hsa-miR-4328, hsa-miR-520a-3p, hsa-miR-520b-3p, hsa-miR-520c-3p, hsa-miR-520d-3p, hsa-miR-545-3p, hsa-miR-548o-3p, hsa-miR-548u, hsa-miR-556-3p, hsa-miR-558, hsa-miR-561-3p, hsa-miR-562, hsa-miR-570-3p, hsa-miR-573, hsa-miR-582-3p, hsa-miR-641, hsa-miR-758-3p, hsa-miR-891b

microRNA set: LTA4H
